Organism: Homo sapiens
Source: Harmonizome dataset GeneRIF Biological Term Annotations
Set type: biological term
Association: gene-biological term associations from literature-supported statements describing functions of genes
Measurement: association by literature curation

Genes (875):
ABCA1, ABCB1, ABCC10, ABCC2, ABCG1, ABCG2, ABCG5, ABCG8, ACADM, ACADS, ACE, ACHE, ACYP2, ADAM8, ADAMTS13, ADCYAP1, ADIPOQ, ADIPOR1, ADIPOR2, ADM, ADORA2B, ADRA1A, ADRA1D, ADRB2, ADRB3,
AFP, AGER, AGRP, AGTR1, AHR, AHSG, AIF1, AKR1B1, AKT1, ALAD, ALDH2, ALDH3A1, ALOX5, ALPL, AMH, ANG, ANGPT1, ANGPT2, ANGPTL4, ANGPTL8, ANKH, ANOS1, ANXA2, ANXA5, APC,
APCS, APEX1, APLN, APOA1, APOA2, APOA4, APOA5, APOB, APOBEC3A, APOBEC3B, APOC1, APOC2, APOC3, APOE, APOH, APOM, APP, AR, AREG, ARMS2, AS3MT, ASGR1, ASIC5, ATG5, ATM,
ATP2A2, ATP2B1, ATP6AP2, ATP7A, AVP, AVPR2, AXL, B2M, BBC3, BCHE, BCL2, BCL2L11, BCO1, BDNF, BGLAP, BIRC5, BMP2, BRCA1, BST2, BTN2A1, BTN3A1, C1QTNF1, C1QTNF3, C3, C4B,
C5AR1, CA1, CA14, CA2, CA6, CA9, CACNA1C, CALCA, CAMP, CASP12, CASP3, CASP8, CASR, CAV1, CBS, CCK, CCL11, CCL14, CCL16, CCL17, CCL18, CCL19, CCL2, CCL20, CCL21,
CCL22, CCL24, CCL26, CCL27, CCL3, CCL4, CCL5, CCR2, CCR3, CCR5, CD14, CD163, CD28, CD36, CD37, CD40, CD40LG, CD55, CD80, CDC42, CDH1, CDK2, CDKN1A, CDKN2A, CDKN2B,
CEACAM1, CEACAM5, CELA3B, CETP, CFAP251, CFB, CFH, CFHR1, CFLAR, CGA, CGB3, CGB5, CHGB, CHI3L1, CHIT1, CHRM3, CHRNB4, CLCN1, CLDN14, CLDN8, CNDP1, CNNM2, CNR1, COL18A1, COL1A1,
COL2A1, COL3A1, COMP, COMT, CPB2, CPLX1, CRABP2, CRACR2A, CREBBP, CRH, CRHR1, CRP, CRYAA, CSF2, CSF3, CSNK2A1, CST3, CTF1, CTLA4, CTNS, CTRC, CTSB, CTSD, CTSG, CTSS,
CTTN, CX3CL1, CXCL1, CXCL10, CXCL11, CXCL12, CXCL13, CXCL5, CXCL8, CXCL9, CXCR3, CXCR4, CYGB, CYP17A1, CYP19A1, CYP1A1, CYP1A2, CYP24A1, CYP27A1, CYP27B1, CYP2B6, CYP2C19, CYP2C9, CYP2D6, CYP2E1,
CYP2R1, CYP3A4, CYP3A5, CYP3A7, CYP7A1, CYP7B1, CYSLTR2, DDAH1, DDAH2, DEFA1, DEFA3, DEFA5, DEFB1, DEFB4A, DFFB, DHFR, DIO1, DIO3, DKK1, DLK1, DNM1, DPP4, DRD2, DRD3, DRD4,
DRD5, DTNBP1, ECE1, EDN1, EGF, EGFR, ELN, ENG, ENHO, ENO2, ENPP2, EP300, EPB41, EPHX1, EPO, EPPIN, ERBB2, ERBB3, ERBB4, ESR1, ESR2, F10, F11, F12, F2,
F2R, F2RL2, F2RL3, F3, F5, F7, F8, F9, FABP1, FABP2, FABP3, FABP4, FABP6, FADS1, FADS2, FAS, FASLG, FASN, FCER1A, FCGR2A, FCGRT, FCN1, FCN2, FCN3, FGA,
FGF1, FGF2, FGF21, FGF23, FGFR1, FGFR3, FGG, FLG, FLT1, FMR1, FN1, FNDC5, FOLH1, FOXP2, FPR2, FPR3, FSHR, FST, FSTL3, FTH1, FTL, FTO, G6PD, GABRD, GABRE,
GAK, GALNT3, GALT, GAS6, GAST, GC, GCDH, GCG, GCH1, GCKR, GDF15, GDNF, GGT1, GGT2P, GH1, GHR, GHRL, GHSR, GIP, GJA1, GJB2, GLUD1, GNB3, GOLM1, GOT1,
GPER1, GPR39, GPT, GRB2, GRIA1, GRK2, GRM1, GRN, GSK3B, GSR, GSTM1, GSTO1, GSTP1, GSTT1, GTF2H2, GUCA2B, GZMA, GZMB, H19, HAMP, HBA1, HBEGF, HCRT, HEXD, HFE,
HGF, HIF1A, HLA-A, HLA-B, HLA-C, HLA-G, HMGB1, HMGB2, HMOX1, HMOX2, HNP1, HOXB13, HP, HSD11B1, HSD11B2, HSP90AA1, HSPA1A, HSPA1B, HSPA1L, HSPA4, HSPA8, HSPB1, HSPD1, HTR1A, HTR2A,
HTR4, HTT, IAPP, ICAM1, IDE, IDH1, IDH2, IDO1, IFNA1, IFNA2, IFNG, IGF1, IGF1R, IGF2, IGFBP1, IGFBP2, IGFBP3, IGFBP5, IGFBP6, IGFBP7, IGHE, IGSF1, IL10, IL10RA, IL10RB,
IL11, IL12B, IL13, IL15, IL17A, IL18, IL19, IL1A, IL1B, IL1R2, IL1RN, IL2, IL21, IL23A, IL2RA, IL2RG, IL33, IL33R, IL4, IL5, IL6, IL6R, IL6ST, IL7, IL7R,
IL9, ILF3, INHA, INHBB, INS, IRS1, IRS2, IRS4, ITGA1, ITGB3, ITGB4, ITLN1, ITPR2, JAK2, JUN, KCNH2, KCNIP3, KCNJ11, KCNJ5, KCTD10, KDM4C, KDR, KISS1, KL, KLF13,
KLF15, KLK2, KLK3, KLK6, KMO, KNG1, KRT15, KRT18, KRT19, LAIR1, LBP, LCAT, LCN1, LCN2, LDHB, LDLR, LEP, LEPQTL1, LEPR, LGALS1, LGALS13, LGALS3, LIF, LIMK1, LIPC,
LIPE, LIPG, LMNA, LPA, LPL, LRP5, LRP8, LTA, LTF, MAGT1, MAP3K11, MAP4, MAP4K1, MAPK1, MAPK14, MAPT, MASP2, MBL2, MBP, MC2R, MDK, MERTK, MGP, MGST1, MIF,
MIR126, MIR150, MIR191, MIR223, MIR452, MLH1, MLXIPL, MMAB, MME, MMP1, MMP12, MMP2, MMP3, MMP7, MMP8, MMP9, MPO, MRAP2, MSTN, MT1A, MT2A, MTHFR, MTNR1B, MTOR, MTR,
MTRR, MUC1, MUC16, MUC5AC, MUC5B, MVK, MYH10, MYO5C, NAMPT, NAT2, NELFCD, NEWENTRY, NFE2L2, NFKB1, NFKBIA, NGF, NME1, NOG, NOS2, NOS3, NOX4, NPC1L1, NPPA, NPPB, NPPC,
NPY, NPY5R, NQO1, NR1H3, NR1I2, NR1I3, NR3C1, NR3C2, NR5A1, NTF3, NTN1, NUCB2, NUDT1, OGG1, OLR1, OPRM1, ORM1, OSM, OXT, OXTR, P2RX7, P2RY1, P2RY6, PAEP, PAPPA,
PAPPA2, PARD6A, PARK7, PARN, PARP1, PASK, PAX5, PCSK9, PDE4B, PDE4D, PDE8A, PDE8B, PDZD2, PECAM1, PEMT, PF4, PGF, PGR, PHYH, PIBF1, PIK3CG, PIK3R1, PKM, PLA2G2A, PLA2G7,
PLAT, PLAU, PLAUR, PLCB3, PLD1, PLD2, PLTP, PMAIP1, PML, PNPLA3, POLB, POLR2A, POMC, PON1, PON3, POU2F1, PPARA, PPARD, PPARG, PPARGC1A, PPBPP1, PPY, PRDM1, PRF1, PRG4,
PRKCA, PRKCB, PRKCD, PRL, PRNP, PROC, PSEN1, PTGDS, PTGER2, PTGS1, PTGS2, PTH, PTH1R, PTN, PTPN1, PTPRB, PTX3, PYCARD, PYY, QSOX1, RAC1, RAC2, RAD51, RAP1B, RARRES2,
RASSF1, RB1, RBP4, REG1B, REG3A, RELA, RELN, REN, RET, RETN, RHAG, RHCG, RLN1, RLN2, RNASE2, RNASE3, RNASE7, RNF6, RPH3A, RUNX2, RXFP1, S100A12, S100A8, S100A9, S100B,
SAMHD1, SCARB1, SCG2, SCG3, SCG5, SCGB1A1, SCGB3A2, SCN1A, SELE, SELENOP, SELENOS, SELL, SELP, SERPINA1, SERPINA12, SERPINB3, SERPINE1, SERPINF1, SFTPA1, SFTPB, SFTPD, SHBG, SHMT1, SIRT1, SLC16A2,
SLC19A1, SLC1A1, SLC1A2, SLC1A6, SLC22A12, SLC23A1, SLC23A2, SLC25A13, SLC29A4, SLC2A2, SLC2A4, SLC30A8, SLC31A2, SLC38A9, SLC39A14, SLC39A4, SLC39A8, SLC40A1, SLC46A1, SLC4A1, SLC5A1, SLC6A3, SLC6A4, SLC6A9, SLCO1B1,
SLCO1B3, SLPI, SMAD2, SMPD1, SNCA, SOCS3, SOD1, SOD2, SORD, SOST, SOX9, SP3, SPP1, SRC, SRD5A2, SREBF1, SREBF2, SRI, STAT3, STAT5A, STAT6, STIM2, STOML2, SULT2A1, SUOX,
SYT1, TAC1, TAC3, TARBP2, TARDBP, TBC1D4, TBC1D9, TCN1, TCN2, TEK, TERT, TF, TFAP2B, TFF1, TFF2, TFF3, TFPI, TFR2, TFRC, TGFA, TGFB1, TGFB2, TGFBR1, THBD, THBS1,
THPO, THY1, TIMP1, TIMP2, TLR1, TLR2, TLR3, TLR4, TLR7, TLR9, TMSB4X, TNC, TNF, TNFRSF10B, TNFRSF11A, TNFRSF11B, TNFRSF1A, TNFRSF1B, TNFRSF6B, TNFRSF8, TNFSF10, TNFSF11, TNFSF12, TNFSF13B, TNFSF18,
TNFSF4, TNNI3, TNNT2, TNS1, TNXB, TOMM40, TP53, TRA2B, TREM1, TRIB1, TRPA1, TRPC4, TRPM2, TRPM8, TRPV1, TRPV4, TSN, TTR, TUSC3, TXN, TXNIP, TYMS, TYRO3, UCHL1, UCN,
UCP1, UCP3, UGT1A1, UGT1A6, UGT1A7, UGT2B15, UGT2B7, UGT8, UMOD, UXT, VCAM1, VCL, VDR, VEGFA, VEGFC, VEGFD, VHL, VKORC1, VWF, WFDC2, WNT7B, XBP1, XDH, YWHAB, ZAP70

Gene set: concentrations
